Organism: Rattus norvegicus
Source: Alliance of Genome Resources disease annotations
Evidence codes: IEA electronic annotation

Associated genes (4):
- Gata3 (GATA binding protein 3): implicated via orthology, IEA based on GATA3 (Hsa)
- Gcm2 (glial cells missing transcription factor 2): implicated via orthology, IEA based on Gcm2 (Mmu), gcm (Dme)
- Tbce (tubulin folding cofactor E): implicated via orthology, IEA based on TBCE (Hsa)
- Tbx1 (T-box transcription factor 1): implicated via orthology, IEA based on TBX1 (Hsa)

Further genes annotated to more specific terms (35):
- Hoxa3 (homeobox A3)
- Mrpl40 (mitochondrial ribosomal protein L40)
- Pth (parathyroid hormone)
- Aldh1a2 (aldehyde dehydrogenase 1 family, member A2)
- Kat6a (lysine acetyltransferase 6A)
- Fgf8 (fibroblast growth factor 8)
- Arvcf (ARVCF, delta catenin family member)
- Tango2 (transport and golgi organization 2 homolog)
- Pi4ka (phosphatidylinositol 4-kinase alpha)
- Plxnd1 (plexin D1)
- Ufd1 (ubiquitin recognition factor in ER associated degradation 1)
- Trappc10 (trafficking protein particle complex subunit 10)
- Trmt2a (tRNA methyltransferase 2A)
- Casr (calcium-sensing receptor)
- Vegfa (vascular endothelial growth factor A)
- Tgfbr2 (transforming growth factor, beta receptor 2)
- Snap29 (synaptosome associated protein 29)
- Zfp366 (zinc finger protein 366)
- Ess2 (ess-2 spliceosome associated protein)
- Prodh1 (proline dehydrogenase 1)
- Mrpl15 (mitochondrial ribosomal protein L15)
- Mapk1 (mitogen activated protein kinase 1)
- Ednra (endothelin receptor type A)
- Hira (histone cell cycle regulator)
- Dicer1 (dicer 1 ribonuclease III)
- Prickle1 (prickle planar cell polarity protein 1)
- Slc25a1 (solute carrier family 25 member 1)
- Chrd (chordin)
- Dgcr8 (DGCR8 microprocessor complex subunit)
- Txnrd2 (thioredoxin reductase 2)
- Ndst1 (N-deacetylase and N-sulfotransferase 1)
- Dvl1 (dishevelled segment polarity protein 1)
- Crkl (CRK like proto-oncogene, adaptor protein)
- Med15 (mediator complex subunit 15)
- Foxn1 (forkhead box N1)

Disease: hypoparathyroidism
A parathyroid gland disease characterized by decreased function of parathyroid glands with underproduction of parathyroid hormone (PTH), leading to abnormally low ionized calcium levels in the blood.
Identifier: DOID:11199
Synonyms: idiopathic hypoparathyroidism
Parent terms: is a parathyroid gland disease
Child terms with annotated genes: hypoparathyroidism-retardation-dysmorphism syndrome (2); hypoparathyroidism-deafness-renal disease syndrome (1); autosomal dominant hypocalcemia 1 (1); familial isolated hypoparathyroidism (2); 22q11 Deletion Syndrome (34)
